Organism: Homo sapiens
Source: TFLink, small-scale evidence

Targets (7):
- DMC1 (DNA meiotic recombinase 1): inferred by curator [TRRUST]; PMID 17541404, 29087512
- ESR1 (estrogen receptor 1): inferred by curator [TRED]; PMID 17202159
- FHIT (fragile histidine triad diadenosine triphosphatase): inferred by curator [TRED]; PMID 17202159
- HID1 (HID1 domain containing): inferred by curator [TRRUST]; PMID 17541404, 29087512
- PSMD3 (proteasome 26S subunit, non-ATPase 3): inferred by curator [TRRUST]; PMID 17563742, 29087512
- PSMD6 (proteasome 26S subunit, non-ATPase 6): inferred by curator [TRRUST]; PMID 17563742, 29087512
- RAD51 (RAD51 recombinase): inferred by curator [TRRUST]; PMID 19628690, 17515904, 20729859, 12967658, 29087512

Transcription factor: BRCA2 (BRCA2 DNA repair associated)
